Leber congenital amaurosis 15
Homo sapiens, GenCC gene-disease validity submissions

Identifier: MONDO:0013457

Genes (1):
- TULP1 (TUB like protein 1): strong (autosomal recessive, Labcorp Genetics (formerly Invitae)) PMID:10549638 PMID:15024725; strong (autosomal recessive, PanelApp Australia) PMID:15024725 PMID:15557452; definitive (autosomal recessive, ClinGen) PMID:10440267 PMID:10509669
